posterior lateral line neuromast hair cell development
Danio rerio, ZFIN single-gene phenotypes, by affected structure or process

The process whose specific outcome is the progression of a posterior lateral line neuromast hair cell over time, from its formation to the mature structure. A neuromast hair cell is a hair cell that acts as a sensory receptor of the neuromast; it is morphologically polarized as a result of the relative position of the single kinocilium and the clusters of stereocilia on its apical surface. Cell development does not include the steps involved in committing a cell to a specific fate.

Identifier: GO:0035677
Parent terms: is a neuromast hair cell development; part of posterior lateral line neuromast hair cell differentiation
Child terms with annotated genes: posterior lateral line neuromast hair cell morphogenesis (1)
Aspect: biological process

Genes whose perturbation gives this phenotype (5):
- cdh23 (cadherin related 23): (process quality) cdh23<tc317e/tc317e> ZDB-PUB-110207-27
- slc17a8 (solute carrier family 17 member 8): (process quality) slc17a8<vo1/vo1> ZDB-PUB-110207-27
- s1pr2 (sphingosine-1-phosphate receptor 2): (disrupted) WT + MO1-s1pr2 ZDB-PUB-131122-15
- cacna1da (calcium voltage-gated channel subunit alpha1 Da): (process quality) cacna1da<tc323d/tc323d> ZDB-PUB-110207-27
- ndrg2 (NDRG family member 2): (disrupted) ndrg2<zf4080/zf4080>; s356tTg ZDB-PUB-230628-61

Further genes annotated to more specific terms (1):
- insm1a (INSM transcriptional repressor 1a)
